# Pseudohypoaldosteronism, Type IIE

Organism: Rattus norvegicus
Source: Rat Genome Database disease ontology annotations
Evidence codes: ISO sequence orthology

Genes annotated directly (1):
- Cul3 (cullin 3): ISO from OMIM; ISO from ClinVar PMID:22266938

Identifier: DOID:9008890
Synonyms: PHA2E; PSEUDOHYPOALDOSTERONISM TYPE 2E
Parent terms: is a pseudohypoaldosteronism
